retinitis pigmentosa 35
Homo sapiens, Alliance of Genome Resources disease annotations

A retinitis pigmentosa that has material basis in mutation in the SEMA4A gene on chromosome 1q22.

Identifier: DOID:0110357
Synonyms: RP35
Parent terms: is a autosomal dominant disease; is a autosomal recessive disease; is a retinitis pigmentosa
Evidence codes: IAGP association of genotype and phenotype

Associated genes (1):
- SEMA4A (semaphorin 4A): implicated, IAGP
